Factor: Cbx3 (chromobox 3)
Organism: Mus musculus
Source: ChIP-Atlas target genes
Method: ChIP-seq peaks within 5 kb of the transcription start site, averaged over public experiments; at most 1,000 genes are listed

Genes ranked by mean peak score (1000):
Cldn34d, Brox, Aida, Tcstv3, Kpna1, Il31ra, Oasl1, Asmt, Abhd6, Tmem125, Or6c213, Blm, Sspn, Vmn2r102, Narf, Cdh12, Ankrd37, Ube2a, Mettl9, Sap18b, Sap18, Mrpl17, Bsg, Clcn4, Pgk1,
Kdm3a, Bahcc1, Rpl5, Tomm6, Sfi1, Cbx8, Gpi1, Sirt6, Ankrd24, Nhlrc1, Ddit4, Alkbh5, Zfp292, Cstf1, Aurka, Lima1, Ube2q1, Hilpda, Pgam1, Csf2ra, Sf3b1, Kdm4b, Dcps, Kmt2e, Znhit2,
Mrpl49, Fau, Wwox, Srrm2, Retreg2, Cnppd1, Pcm1, Gskip, Atg2b, Ube2g1, Sh3gl1, Chaf1a, Atr, 1700065D16Rik, Vapb, Ift140, Cramp1, Iqce, Brat1, Itpr1, Trim50, Zfp446, Fam168a, Leng1, Bbs5,
Vapa, Aqp4, Duxf4, Fam193a, Zcchc24, Fosb, Saraf, Ubald1, Arrdc4, Tnfrsf12a, Thoc6, Hcfc1r1, Mindy4, Nelfa, Tial1, Clk4, BC049762, Zfp143, Opa3, Znhit1, Plod3, Eapp, Zfp513, Eno1, Kmt5b,
Tyw3, Cryz, Zfp12, Plppr2, Tspyl1, Pdk1, Tet2, Fam162a, Mix23, Tfap4, Herc2, Nfkbiz, Pkm, Irf2bp2, Ptbp1, Rsbn1, Ppp1r3c, Rps3a1, Atp2a2, Ints6, Tmem107, Dph6, 1600014C23Rik, Mif, Dhodh,
Wasl, P4ha1, Eif2b5, Ankar, Calm3, Polr2d, Trmt112, Prdx5, Slc35f5, H4c3, H1f6, Ing3, Uspl1, Mrps28, Srr, Smg6, Slc41a1, Zdhhc5, Tex14, Lmbr1l, Casc3, Hnrnpa2b1, Cbx3, Aaas, Pfkl,
Taf12, Poldip3, Kbtbd11, Piga, Trim33, Khsrp, Mars1, Gmppa, H3c15, H3c14, H2ac19, H2ac18, Msh6, Paxip1, Vmn2r4, Sirt4, Adam11, Hif3a, Gapdh, Glrx5, Dchs2, Ciart, Pnrc1, Leng8, Cks2,
Aldoc, Abca3, Abca17, Trmu, Copz1, Rab6a, Msra, Cavin3, Cep295, Rdm1, Slc2a3, Park7, Wdr36, Septin2, Hdlbp, Cyth2, Dap, Tube1, Fam229b, Mmachc, Ccdc163, Elp6, Rnmt, Mims1, Zc3h11a,
Zbed6, H2bc6, Pals2, Add3, Gtf3c6, Tbcel, Ttc14, Rabgef1, Zcwpw1, Mepce, Mapk8ip3, Cycs, Prcc, Susd6, Smim7, Srsf1, Ptpn21, Zbtb25, Zbtb1, Etv3, Cipc, Nfyb, Nap1l5, Syngap1, Cuta,
Nefm, Hjurp, A730008H23Rik, H4c1, H3c1, H1f1, Snapc1, Mthfd1, Nadk2, Tfrc, Rhbdd1, Ttc41, H4c2, Ly6g6f, Lrtm1, Sec24c, Ssbp1, Slc25a46, Pex12, Ap2b1, Mbd3, Peak1, Hmg20a, Smarcc2, Stag3,
Gpc2, Emsy, Vmn1r2, Mtrr, Fastkd3, Arfgap2, Adck5, Ldha, Slx4, H3c10, Btg1, Hsp90b1, Hsph1, Ube2z, Abhd16a, Gm5617, Rabggtb, Gatm, Med27, Srrt, H3c6, Ndufv3, Ero1a, Slc2a1, Srsf6,
Mapk6, Tsga10, Seh1l, Dusp7, Rab33b, Itfg2, Ifna13, Kdm4a, Thoc1, Mrtfb, Zfp322a, Rps24, Polr3a, Atxn2l, Ift172, Fndc4, Gbe1, Kdm6b, H2bc14, Ilrun, Cutc, Cox15, Slc6a17, Polr2b, Noa1,
Dux, Eif1, Ap2a2, Nr2c2, Dctpp1, G2e3, Ppp1r37, Dnajc16, Casp9, Atp1b1, H2bc4, H2ac6, Map1lc3b, Ints5, Hcn3, Gm45927, Clk2, Htra2, Dqx1, Slc25a29, H3c7, H2bc9, Nfia, Map7d1, Tubb4b,
Pcx, Fnbp4, Sf3a2, Plekhj1, Ndufb3, Hycc2, Tmem39a, Hnrnpa1, Cbx5, Pcf11, Erdr1x, Sdhaf1, Mettl23, B3galnt2, Dcaf12, Agl, Dgat1, Grcc10, Tesk1, Smim3, Txnl4b, Dhx38, H4c4, Bms1, H4c11,
Glg1, Usf2, Phb1, Ptp4a1, Nop53, Gpn3, Fam216a, Irgq, Gosr2, Atf2, C2cd2l, Pigz, Ulbp3, Klhl20, Mindy2, Prkcsh, Odad3, Raver1, Usp4, Rbpj, Ddx18, Max, Cap1, Nrf1, Mis18bp1,
Ifrd1, Wsb1, Ssh1, Gtf2e2, Fam98a, Ppp1r8, Zranb2, Zfp664, Ccdc92, Zbtb21, Bcl7b, Ganab, H3c11, H2bc22, H2ac22, Fam149b, Ecd, Rgcc, Taf15, Tuba1b, Nampt, Trim65, Dnajb5, Ptcd3, Polr1a,
Pold1, Nr1h2, Hk1, H2bc24, H2bc23, H2ac24, H2ac23, Fubp1, Dnajb4, Atl3, Hsd17b12, Anks1b, Rps27a, Clhc1, Brwd3, Nrxn1, Mex3d, Usp14, Snupn, Tctn2, Vps37a, Cnot7, Ddx59, Npm1, Trappc9,
Endog, Ankzf1, Ruvbl2, Gys1, Utp18, Mbtd1, Vegfa, H2bc12, H2ac12, Ift52, Htt, Phf7, H4c17, Bap1, Usf3, M6pr, Atf7ip, Eid1, Sec16a, Dot1l, Ankrd50, Stk32c, Lrrc27, Slc35g3, Bhlhe40,
Ostc, Bax, Rubcn, Man1b1, Htatip2, Tdg, Tgds, Gpr180, Ahcyl1, Rpl3l, Phaf1, Lysmd3, Ppm1e, Mt1, Tex264, Ppp1r12b, Mfsd2a, Pih1d1, Aldh16a1, Nfkb2, Coq9, Ciapin1, Alyref2, Spred1, H3c13,
H2bc18, Tango6, Uhrf1, Arrdc5, Mxd4, Son, Gm36712, Gart, Ell, Stk11, Angptl6, Eaf2, Tti2, Mrpl45, Cops9, Dtwd2, Pgm2, Kcna4, Zbtb37, Psmd5, Cutal, Larp4, Rnf6, Pcnp, Wiz,
Matr3, H2bc13, H2ac13, Aplf, Tsnax, Lcmt2, Mapda, Eed, Ipo5, Cdk11b, Ssr1, Gnpat, Fsaf1, Cnpy3, Gpsm3, Pfkm, Ddhd2, Dag1, Ccdc126, Yju2, Tob1, Spesp1, Rad18, Zfp280d, Rheb,
Fibp, Ccdc85b, Rab5a, Snap29, Pi4ka, Atf7, Spen, Sertad1, Cdca8, Airim, Kcnip3, Fyttd1, Smarca4, Gatd3a, Srek1, Mlh3, Polr2e, Top3a, Smcr8, Cdk13, Brinp1, H4c12, H2bc15, H2ac15, Ptpn6,
Ctdp1, Mlec, H4c8, H3c8, H2ac10, Fbxo46, Meiosin, Capza2, Stard7, Usp37, Cnot9, Sf3b5, Cpeb3, Smarca5, Rer1, Morn1, Napb, Higd1a, Hepacam, Tdrkh, Selenow, Hdac2, Tubg1, Retreg3, Ccni,
2010109A12Rik, Slc5a6, Atraid, Grb10, Nus1, Inpp5f, Cd44, Srsf4, Nsun6, Ppme1, C2cd3, Tpp2, Sec61g, Msrb1, Mia2, Timm22, Trim9, Pisd, Slc33a1, Tbc1d13, Slc18a1, Hnrnpa3, Atp6v1b2, Arhgap12, Maff,
Laptm4a, Eprs1, Ttc24, Tmub1, Iqgap3, Fastk, Wrnip1, Hmbs, Entpd6, H4c18, Chlsn, Zscan22, Farsa, Dgat2, Wdfy2, Cyth1, H4c14, Hspa2, Hspa9, Kdg4, Cited2, Rps16, Srp54a, Fnip2, Pdk3,
Bnip3l, Ssbp2, Gclc, Gamt, Dazap1, Zdhhc14, Tpr, Odr4, Tmem97, Esco2, Ccdc25, Slc3a2, Gorasp2, Gde1, Usp36, H3c4, H2bc8, H2bc7, H2ac8, H2ac7, Prr12, Hax1, Crtc1, Ccdc107, Zfp37,
Smg9, Setd5, Eif3c, Dolpp1, Dip2c, Zfp511, Tubgcp2, Pus10, Mthfsd, Per3, H4c6, H1f3, Vps13b, Gtf2f2, Mettl25, Ccdc59, Cul9, Ap1g1, H1f4, Miga1, Gpr176, Rad23b, H3c3, H2bc3, Akap1,
Atg4c, Or4c10b, Mrpl54, H2-DMa, Brd2, Apba3, Tpi1, Snca, Spsb2, Nap1l1, Rsph14, Rab36, H4c9, Rprd2, Cfap298, Iba57, Marchf5, Ercc6l2, Ppp2r1a, Aebp2, Lrrc51, Fmc1, Mak16, Ythdc1, Anxa5,
1810062G17Rik, Jam2, Ier5, Dctn1, Zfp263, Pofut2, Nat8f3, Isy1, Zfp764l1, Ubn1, Glyr1, Ppp2r5a, Slc36a1, Immt, Rrp15, Ddx50, Vdac1, Spcs3, Mettl25b, Rexo4, Isg20l2, Tmem267, H1f2, Aldh4a1, Nphp1,
Mtln, Map3k1, Trp53rka, Nol7, Adarb1, Gpr3, Cd47, Ntmt1, Nabp1, Eif2s2, Pes1, Micu2, Slc35a4, Dhrs13, Apbb3, Ugp2, Bnip3, Snx21, Ccdc150, Xpot, Cadm1, Rnf40, Cfap119, Snx18, Hmox2,
Rps12, Ppip5k1, Ckmt1, Rpl22l1, Smim14, Rbm48, Pex1, Usp29, Peg3, Isoc2b, Actb, Fbxw9, Mt2, H2bc1, H2ac1, Wtap, Arl5b, Zbtb40, Prpf4b, Osbpl2, Grb2, Psmd7, Psmb3, Pcgf2, Tomt,
Lamtor1, Grin1, Llgl1, Zfyve28, H2ac4, Cfap99, Ap1s1, Sars1, Capn10, Tomm40l, Lhx2, Gabarapl2, Apoa2, Nucleolin, Dynll1, Ccdc117, Riok2, U2surp, Mrpl48, Trim80, 4921524J17Rik, Kifbp, Dync2i2, Sec61a2, Scaf11,
Nolc1, Hes1, Polr2a, Eif2s1, Clptm1l, Atp6v1d, Nek1, Npc1, Eif4a1, H13, Abhd18, Usp53, Wdr4, Ube2n, Catsperh, Pura, Csde1, Dhx40, Rad50, Sar1a, Asxl2, Ddx49, Cope, Pcnx4, Actr3,
Ogfod3, Hexd, Arpc3, Pgrmc2, Rpp38, Mex3c, Acbd7, Smdt1, Pheta2, Lonp1, Ddx20, Catsperd, Ap5s1, Ubc, Tfg, Tmem65, Adh5, Gtf2ird2, Tomm34, Stk4, Nsrp1, Bricd5, Borcs6, Ccng2, Zfpl1,
Slc60a2b, Map2k7, Cdca5, Vps26c, Mrpl28, Ppargc1a, Pcbp1, Nudcd3, Taf2, Ss18l1, Serpinb6a, Psma7, Cpsf1, Smpd3, Smyd4, Rpa1, Stx16, Drg2, Snx3, Prmt5, H2bc11, H2ac11, Tmem229a, Ado, Hltf,
Sumo2, Yipf5, Dus3l, Vezt, Tjp3, Fgd6, Ppib, Rgl2, Hmgcr, Pum1, Rcor1, Zfp821, Sema3b, Ist1, Unc119b, Mink1, Rnf168, Crem, Rps11, Rpl13a, Tmem181a, Map4, Psmc2, Entpd4b, Entpd4,
Dnajc2, Ap4e1, Ppp6c, Taf9, Rad17, Ak6, Nr1d1, Triobp, Zzz3, Adm, Ubxn2b, Tbc1d10b, Mylpf, Myc, Rtf2, Anapc7, Adipor1, Clpx, Mterf1a, Nfx1, Unk, Pitpnm1, Pbx2, Cdk2ap2, Sppl2b,
Lsm7, Armh3, Nars2, Picalm, Taf5, Rab3a, Plagl1, Hdhd2, Cstpp1, Tln1, Creb3, Eepd1, Abhd10, Vamp2, Apba2, Trpt1, Nudt22, Tbl2, Gdi2, Patl1, Noct, Amacr, Zfand5, Rlf, Polg,
Ube2s, Rpl14, Ccnh, Dnpep, Pvr, Ppia, Vamp4, Fbxo33, Gdf15, Matcap1, Ralgapa1, Ammecr1l, Nfrkb, Naca, Gale, Zc3h15, Gabpb2, Gnas, Mrpl30, Mitd1, Nprl3, Nbn, Nat10, Gas2, Fancf,
Ythdf3, Sap30, Zfat, P4hb, Ogdhl, Uqcc5, Nt5dc2, Qdpr, Fgf15, Clrn2, Pgls, Nr6a1, Atad3a, Zbtb7b, Ccne1, Foxk2, Mbd1, Zbtb14, Nxf1, Spast, Ints9, Hmbox1, Rnf216, Capg, Btbd8
